Cell type: Cartilage cell, Embryo
Species: Mus musculus
Database: CellMarker 2.0
Cell Ontology: CL:0000138
Papers: Single cell RNA-sequencing reveals cellular heterogeneity and trajectories of lineage specification during murine embryonic limb development. Matrix biology : journal of the International Society for Matrix Biology 2019 (PMID 31874220)
Tissue: Embryo
Condition: normal

Marker genes (1):
- Col2a1 (collagen, type II, alpha 1): experiment (PMID 31874220)
